POU4F1 (POU class 4 homeobox 1)
Homo sapiens, ChEA3 tissue library, all tissues

Content: genes co-expressed with the factor in samples of this tissue

Co-expressed genes (300):
RPL5P16, BASP1, PEG10, ORC6, RPS3AP24, MYEF2, TRUB2, TMEFF1, DCLK1, PGBD4P1, RP3-403A15.5, PCDHGB6, ELAVL3, TBC1D30, TNRC6B, CSNK1E, PBX1, DISP2, EBF2, NRN1, EBF3, ZNF583, TLX3, TPSD1, SOCS2,
PTN, PMCHL1, GNAQP1, TSPAN10, NEFM, NHLH1, OPHN1, RBMXP1, STMN2, ZNF506, PXDNL, ZIC1, VANGL2, YBX1P6, GRIA1, COL1A2, CFL1P5, AUTS2, KLRF2, ZNF282, NSG2, RPL31P52, TNIK, MEIOSIN, AMOT,
SBK1, TRIM67, SMAD1, CTNND2, DPYSL3, KIF1B, FOXC1, ABCB5, PDE6D, EBF1, NETO2, AFDN, THSD7A, MTCYBP16, GRIN2D, C11orf91, SRGAP3, PHF21B, GAP43, ENAM, CHRNB3, PBX3, ASIC1, COPG2, MVK,
SOX12, BRSK2, TNPO1, ELMOD1, VEGFD, AC009065.1, INSC, HAP1, MANEAL, HOXD13, RPSAP51, DENND2A, CCDC28A-AS1, RP11-147L13.7, NEK5, RP11-624D20.1, METTL2B, GJC1, ELOCP33, FAM171A2, TFAP2B, CAMK1D, TH, ZMIZ1, APP,
HEY1, RP11-21G15.1, MAP4K4, MARK4, KRT18P35, UPF3B, GDAP1L1, NCAM1, SDK1, RP3-340B19.2, TUBA1A, FRG1EP, RP11-382A20.3, RP11-680G24.4, NDUFB9P1, MAP6, KIF5C, EN2, TUBB2B, MICU2, DCLK2, H1-10, ZNF503, PGM2L1, GRM1,
ZNF669, TMEM35A, MKRN4P, RUFY3, ZNF250, LHX5, ATP9A, SPECC1L-ADORA2A, UNCX, NKAPD1, EVI5L, ETV7, RP5-1132H15.2, PI4KAP1, ELAVL4, SEMA5B, NKAIN1, MEX3A, CTB-50L17.10, RPS6KL1, NEFMP1, LRFN1, IL3RA, SFPQ, MAP2,
DPYSL5, ATCAY, RP11-546B8.6, TMEM65, RUNDC3B, CLIC1P1, RP6-24A23.6, ALKAL1, ZNF428, MZT1, RP11-1348G14.1, DRAXIN, ZNF618, RP11-141P6.1, ODAPH, SF3A2, TCAF1, H2BC19P, GNG3, SEPTIN3, CTD-2207O23.12, PSMC1P12, CACNA2D1, CATSPERG, CHST12,
CDON, RPL18AP2, TCEAL5, SMARCC2, S100Z, CHRNA4, LHX1, RAC3, CEACAMP10, ROBO1, XKR4, ONECUT3, RP3-391O22.3, GDF10, AC098831.4, CELF5, MARCKSL1, ARHGAP33, CASP2, SHISA7, CFL1P2, LSM14B, ZBTB8B, RP11-251G23.2, CD200R1L,
RP11-46I8.1, LSM11, NDFIP1, POU3F3, GATD1, ZNF70, SCRT1, MAP1B, TMEM178B, PLPPR3, GRIN2B, GRIK5, CTD-2561J22.3, MAGEF1, RP11-1G11.2, JCHAIN, HTATSF1, CCNI, HMGN1, RP4-781L3.1, GPC2, MED15P9, AC007559.1, ST8SIA2, ZFHX4,
ONECUT2, NYAP1, BAHCC1, SSBP3, HOXB9, TAPT1, TSHZ3, TRIB2, SLC9A7, ELAVL2, GSAP, GSK3B, CTC-498M16.3, AGAP1, ZNF579, ZNF8, HOXB8, MNT, GOLGA2P10, PAFAH1B3, CTD-2547L16.3, KIAA1549, TPSG1, UBN2, MAPT,
RNF2, RP11-768G7.1, ITSN1, ZNF703, PES1P1, SMARCA4, RP1-272E8.1, ACBD4, RP11-406H23.5, NLGN2, FBRSL1, KHSRP, MYT1, RP11-467L13.5, GLRA2, NOVA1, HMX1, OPRM1, RP4-725G10.3, MAST1, RSRC2, ZNF768, KRT18P52, GNG2, ZNF383,
GAB1, FBXL19, LGI2, SLC37A3, IGBP1P4, TAGLN3, SRRM4, GABPB2, RGS8, LSM14A, DCAF10, TMEM163, HLA-DRB2, CLIP2, CADM4, VHL, PRX, FZD3, RBM17P4, TNKS, MN1, YBX1, IGFBP2, RAB3C, NPAS3
